Gene list: positive regulation of oogenesis (GO:1905881)
Species: Caenorhabditis elegans
Database: WormEnrichr library GO Biological Process 2018
Set type: genes annotated to a Gene Ontology biological process

Genes (10):
unc-13, lin-41, gld-1, fem-3, oma-2, atx-2, sig-7, oma-1, fog-3, rnp-1
